developmental and epileptic encephalopathy, 78
Homo sapiens, GenCC gene-disease validity submissions

Identifier: MONDO:0032812

Genes (1):
- GABRA2 (gamma-aminobutyric acid type A receptor subunit alpha2): moderate (autosomal dominant, Ambry Genetics); strong (autosomal dominant, Labcorp Genetics (formerly Invitae)) PMID:25124326 PMID:29422393; strong (autosomal dominant, G2P) PMID:29422393 PMID:29961870; strong (autosomal dominant, PanelApp Australia) PMID:29422393
